Organism: Saccharomyces cerevisiae S288C
Source: Alliance of Genome Resources disease annotations
Evidence codes: IEA electronic annotation

Associated genes (1):
- SEN54 (tRNA splicing endonuclease subunit SEN54): implicated via orthology, IEA based on TSEN54 (Hsa)

Disease: pontocerebellar hypoplasia type 5
A pontocerebellar hypoplasia that is characterized by severe olivopontocerebellar hypoplasia and degeneration leading to early lethality, has material basis in autosomal recessive inheritance of mutation in the TSEN54 gene.
Identifier: DOID:0060274
Synonyms: fetal-onset olivopontocerebellar hypoplasia; PCH5
Parent terms: is a pontocerebellar hypoplasia
